GO term: replication fork reversal
Species: Bos taurus
Database: Gene Ontology annotations
Description: Replication fork processing that involves the unwinding of blocked forks to form four-stranded structures resembling Holliday junctions, which are subsequently resolved.
Identifier: GO:0071932
Parent terms: is a replication fork processing
Aspect: biological process
Evidence codes: IBA biological aspect of ancestor; IEA electronic annotation; ISS sequence or structural similarity

Genes annotated directly (5):
- CARM1 (coactivator associated arginine methyltransferase 1): involved in, IEA
- DNA2 (DNA replication helicase/nuclease 2): involved in, IBA
- HLTF (helicase like transcription factor): involved in, IEA
- PARP1 (poly(ADP-ribose) polymerase 1): involved in, ISS
- ZRANB3 (zinc finger RANBP2-type containing 3): involved in, IBA; IEA
